Organism: Homo sapiens
Source: miEAA, miRBase Seed family mature

microRNAs (1):
- hsa-miR-4779

microRNA set: AGGAGGG
